Set: pip4k2a
Organism: Homo sapiens
Source: Harmonizome dataset GeneRIF Biological Term Annotations
Set type: biological term
Association: gene-biological term associations from literature-supported statements describing functions of genes
Measurement: association by literature curation
phosphatidylinositol-5-phosphate 4-kinase, type II, alpha. Phosphatidylinositol-5,4-bisphosphate, the precursor to second messengers of the phosphoinositide signal transduction pathways, is thought to be involved in the regulation of secretion, cell proliferation, differentiation, and motility. The protein encoded by this gene is one of a family of enzymes capable of catalyzing the phosphorylation of phosphatidylinositol-5-phosphate on the fourth hydroxyl of the myo-inositol ring to form phosphatidylinositol-5,4-bisphosphate. The amino acid sequence of this enzyme does not show homology to other kinases, but the recombinant protein does exhibit kinase activity. This gene is a member of the phosphatidylinositol-5-phosphate 4-kinase family. [provided by RefSeq, Jul 2008] (NCBI Entrez Gene Database, 5305)

Genes (2):
- GATA3 (GATA binding protein 3)
- PIP4K2A (phosphatidylinositol-5-phosphate 4-kinase type 2 alpha)
